familial ovarian carcinoma
Homo sapiens, GenCC gene-disease validity submissions

Identifier: MONDO:0100514

Genes (1):
- HELB (DNA helicase B): limited (autosomal dominant, Ambry Genetics)
